Gene set: TSHZ2 human tf ARCHS4 coexpression
Species: Homo sapiens
Database: Enrichr library ARCHS4 TFs Coexp
Set type: genes whose expression correlates most with the named gene across public RNA-seq samples
Resource: http://amp.pharm.mssm.edu/archs4

Genes (299):
ABCA6, ABCA9, ABHD1, AC006335.11, AC013268.3, AC073065.3, AC083899.1, ACSL6, ACTP1, ACTR3C, ADAM32, ADAMTS13, ADAMTSL3, ADGRF2P, ADRA1A, AGO3, AKAP9, AL596220.1, ANKRD12, AP006285.1, AP006285.2, ARID1B, ARID4A, ARL10, ASB3,
ASTN2, ATP10B, ATP5MGL, ATP9B, AUTS2, BAZ2B, BICDL1, BLOC1S6, BPHL, C18orf32, C22orf42, C2orf81, C4orf36, C7, CATSPER2, CCDC122, CCDC125, CCDC144A, CCDC181, CCDC40, CCDC90B, CDC42P6, CDKL5, CEACAM22P, CELF4,
CFAP69, CGB7, CHIAP2, CLEC4M, CLN5, CNKSR3, CNTLN, CNTNAP3B, CNTNAP5, COX20, CRAMP1, CREG2, CSTL1, CTD-2245F17.3, CTD-2521M24.4, CYP1A2, CYP3A5, DACH1, DCDC1, DDX25, DIRC3, DMWD, DYNC2I1, DYNC2LI1, ECHDC2,
EIF2S2P5, ELFN1, EPB41L4A, ETFBKMT, F2RL3, FAM221A, FAM222B, FAM228B, FAM241A, FAXC, FBXL20, FEZ2, FIGN, FOXL2NB, FOXP2, FRG1HP, FRK, FSIP2, FTLP10, FTO, GAP43, GARRE1, GATAD1, GATD1, GFOD2,
GJD2, GLIPR1L2, GNB5, GNG3, GNRHR2, GOLGA2P5, GPC2, GPLD1, GPR12, GRAMD4P3, GRK4, GRK5, GRM6, GUCY1B2, HAUS6P1, HCAR1, HECW1, HNRNPA1P54, HOOK3, HSPD1P8, HTN1, IFT81, INTU, IQCN, IRAK1BP1,
IRX4, IZUMO2, JKAMP, KCNA4, KCNB1, KCND2, KCNG4, KCNJ5, KIAA1328, KIAA1958, KIF3A, KIF6, KIR3DX1, LGI1, LINC02210, LINC02898, LMX1B, LPP, LRRC49, MAB21L3, MAN1C1, MAS1, MAST4, MBD5, MCF2L2,
MDS2, MGAT4C, MIPOL1, MORC4, MPHOSPH8, MPV17L, MRPL35P1, MRTFB, MTND4P11, MTRFR, MYLK3, NEDD4, NEGR1, NEXMIF, NICN1, NOPCHAP1, NOVA1, NPM1P17, NRN1, ODF2L, OR7E94P, OR8B7P, ORC4, OSBPL6, PAAF1,
PANX3, PBX1, PCCA, PCDH17, PCDHA4, PCDHB13, PDE11A, PEAK1, PGBD4, PGM2L1, PGM5P2, PIPOX, PKD1L2, PLEKHA1, PLEKHA5, POLR2J3, PPFIA2, PPM1K, PPP2R2B, PROX1, PRR16, PSMC1P2, RAI2, RBM25, RBM28,
RGS12, RILPL1, RNF5P1, RNFT2, ROBO2, RP11-124L9.2, RP11-128B16.5, RP11-162A12.3, RP11-169L17.3, RP11-307A17.2, RP11-339B9.1, RP11-390M11.1, RP11-402K9.1, RP11-402L1.12, RP11-455G16.1, RP11-51L5.7, RP11-536C10.3, RP11-586D19.1, RP11-629F19.1, RP5-1000K24.2, RPAP2, RPL7L1P3, RSF1, RUNDC3B, SBK1,
SCN3A, SCN3B, SEC62, SFT2D2, SHISA9, SHROOM1, SHROOM4, SLC25A16, SLC27A5, SLC35B3, SLC35E3, SLC4A5, SLC9A4, SLFN12L, SPATA6L, SPIRE2, SPRED3, SRGAP1, SRGAP3, STARD9, STMN2, SVOP, SYT13, TCAF2, TERF1P3,
TFAP4, TLCD3B, TMEM116, TMEM185A, TMEM212, TRIM37, TRIM73, TRMT10B, TTC3, TTC7B, TTPA, UBE2L5, UCHL1, USHBP1, USP8, WDPCP, WDR17, WFDC1, WTIP, XKR4, XPA, YIPF4, ZBTB20, ZBTB8B, ZC3H11D,
ZC3H6, ZC3H8, ZCCHC18, ZDHHC15, ZKSCAN3, ZNF26, ZNF283, ZNF37A, ZNF37BP, ZNF396, ZNF445, ZNF462, ZNF562, ZNF605, ZNF611, ZNF623, ZNF626, ZNF667, ZNF704, ZNF713, ZNF716, ZNF793, ZNF8, ZNF891
